# optic vesicle formation

Organism: Danio rerio
Source: FishEnrichr library Phenotype GeneRIF
Set type: genes linked to the term through PubMed papers that mention both

Genes (21):
- ahr2 (aryl hydrocarbon receptor 2)
- cc2d2a (coiled-coil and C2 domain containing 2A)
- dzank1 (double zinc ribbon and ankyrin repeat domains 1)
- ehd1b (EH domain containing 1b)
- ehd3 (EH domain containing 3)
- enpp2 (ectonucleotide pyrophosphatase/phosphodiesterase 2)
- fgf1a (fibroblast growth factor 1a)
- get1 (guided entry of tail-anchored proteins factor 1)
- hdac1 (histone deacetylase 1)
- ihha (Indian hedgehog signaling molecule a)
- ihhb (Indian hedgehog signaling molecule b)
- lama1 (laminin subunit alpha 1)
- ninl (ninein-like)
- poc1b (POC1 centriolar protein B)
- rab8a (RAB8A, member RAS oncogene family)
- shha (sonic hedgehog signaling molecule a)
- sox4a (SRY-box transcription factor 4a)
- sox9b (SRY-box transcription factor 9b)
- wwtr1 (WW domain containing transcription regulator 1)
- yap1 (Yes1 associated transcriptional regulator)
- znf703 (zinc finger protein 703)
